Organism: Homo sapiens
Source: miEAA, MNDR precursor

microRNAs (2):
- hsa-mir-30d
- hsa-mir-423

microRNA set: Cardial infarction
